GO term: frizzled binding
Species: Drosophila melanogaster
Database: Gene Ontology annotations
Description: Binding to a frizzled (fz) receptor.
Identifier: GO:0005109
Synonyms: fz binding
Parent terms: is a G protein-coupled receptor binding
Aspect: molecular function
Evidence codes: IBA biological aspect of ancestor; IDA direct assay; IPI physical interaction; NAS non-traceable author statement

Genes annotated directly (6):
- ATP6AP2 (ATPase H+ transporting accessory protein 2): enables, IDA PMID:20579883
- Vang (Van Gogh): enables, IPI with fz PMID:18804440
- wg (wingless): enables, IPI with fz, fz2, fz3 PMID:12205098; IPI with fz2 PMID:16291792; IPI with fz2 PMID:22285813; IDA (has input fz2) PMID:8717036; 1 more
- Wnt2 (Wnt oncogene analog 2): enables, IPI with fz, fz2, fz3 PMID:12205098; IBA
- Wnt4 (Wnt oncogene analog 4): enables, IPI with fz, fz2, fz4 PMID:12205098; IBA
- wntD (wnt inhibitor of Dorsal): enables, IPI with fz4 PMID:12205098; NAS PMID:12717451; IBA

Genes annotated directly: enables, IBA (4):
Wnt6, Wnt10, dsh, Wnt5
